Pathway: Adenylosuccinate Lyase Deficiency
Species: Rattus norvegicus
Database: SMPDB, Enrichment Map gene sets
Identifier: SMP0000167
Note: members projected from human orthologs

Genes (34):
- Ada (adenosine deaminase)
- Adcy2 (adenylate cyclase 2)
- Adsl (adenylosuccinate lyase)
- Adss2 (adenylosuccinate synthase 2)
- Ampd1 (adenosine monophosphate deaminase 1)
- Aprt (adenine phosphoribosyl transferase)
- Atad1 (ATPase family, AAA domain containing 1)
- Atic (5-aminoimidazole-4-carboxamide ribonucleotide formyltransferase/IMP cyclohydrolase)
- Dguok (deoxyguanosine kinase)
- Entpd5 (ectonucleoside triphosphate diphosphohydrolase 5)
- Entpd8 (ectonucleoside triphosphate diphosphohydrolase 8)
- Gart (phosphoribosylglycinamide formyltransferase, phosphoribosylglycinamide synthetase, phosphoribosylaminoimidazole synthetase)
- Gda (guanine deaminase)
- Gmpr (guanosine monophosphate reductase)
- Gmps (guanosine monophosphate synthase)
- Gucy1a2 (guanylate cyclase 1 soluble subunit alpha 2)
- Gucy1b1 (guanylate cyclase 1 soluble subunit beta 1)
- Guk1 (guanylate kinase 1)
- Hprt1 (hypoxanthine phosphoribosyltransferase 1)
- Impdh1 (inosine monophosphate dehydrogenase 1)
- Itpa (inosine triphosphatase)
- Nme6 (NME/NM23 nucleoside diphosphate kinase 6)
- Nudt2 (nudix hydrolase 2)
- Nudt5 (nudix hydrolase 5)
- Paics (phosphoribosylaminoimidazole carboxylase and phosphoribosylaminoimidazolesuccinocarboxamide synthase)
- Pde10a (phosphodiesterase 10A)
- Pde4d (phosphodiesterase 4D)
- Pfas (phosphoribosylformylglycinamidine synthase)
- Pnp (purine nucleoside phosphorylase)
- Ppat (phosphoribosyl pyrophosphate amidotransferase)
- Prps1l1 (phosphoribosyl pyrophosphate synthetase 1-like 1)
- Rrm2 (ribonucleotide reductase regulatory subunit M2)
- Txn1 (thioredoxin 1)
- Xdh (xanthine dehydrogenase)
